microRNA set: Golgi cisterna membrane (GO:0032580)
Species: Homo sapiens
Database: miEAA, GO Annotations indirect mature

microRNAs (209):
hsa-let-7b-5p, hsa-let-7g-5p, hsa-miR-1-3p, hsa-miR-103a-3p, hsa-miR-106a-5p, hsa-miR-106b-5p, hsa-miR-107, hsa-miR-10a-5p, hsa-miR-1227-3p, hsa-miR-1236-3p, hsa-miR-1245a, hsa-miR-1252-3p, hsa-miR-125a-5p, hsa-miR-125b-5p, hsa-miR-1270, hsa-miR-1273h-5p, hsa-miR-128-3p, hsa-miR-1291, hsa-miR-1298-3p, hsa-miR-1301-3p, hsa-miR-1306-5p, hsa-miR-136-5p, hsa-miR-149-3p, hsa-miR-150-5p, hsa-miR-153-3p,
hsa-miR-15a-5p, hsa-miR-16-5p, hsa-miR-17-5p, hsa-miR-181a-5p, hsa-miR-181b-5p, hsa-miR-181c-5p, hsa-miR-181d-5p, hsa-miR-186-3p, hsa-miR-18a-3p, hsa-miR-1915-3p, hsa-miR-192-5p, hsa-miR-196a-5p, hsa-miR-1976, hsa-miR-199a-5p, hsa-miR-19a-3p, hsa-miR-19b-3p, hsa-miR-200b-3p, hsa-miR-204-3p, hsa-miR-20a-5p, hsa-miR-20b-5p, hsa-miR-2116-3p, hsa-miR-216a-3p, hsa-miR-25-3p, hsa-miR-299-5p, hsa-miR-302a-3p,
hsa-miR-302b-3p, hsa-miR-302c-3p, hsa-miR-302d-3p, hsa-miR-302e, hsa-miR-30a-5p, hsa-miR-30b-3p, hsa-miR-30b-5p, hsa-miR-30c-5p, hsa-miR-30d-5p, hsa-miR-30e-5p, hsa-miR-3126-3p, hsa-miR-3136-5p, hsa-miR-3192-5p, hsa-miR-32-5p, hsa-miR-331-3p, hsa-miR-335-5p, hsa-miR-345-3p, hsa-miR-3606-3p, hsa-miR-3622a-5p, hsa-miR-363-3p, hsa-miR-3662, hsa-miR-367-3p, hsa-miR-3681-3p, hsa-miR-3689a-3p, hsa-miR-3689b-3p,
hsa-miR-3689c, hsa-miR-3689d, hsa-miR-3692-5p, hsa-miR-372-3p, hsa-miR-373-3p, hsa-miR-374a-5p, hsa-miR-376a-2-5p, hsa-miR-376a-3p, hsa-miR-378a-3p, hsa-miR-383-3p, hsa-miR-3973, hsa-miR-412-3p, hsa-miR-4269, hsa-miR-4279, hsa-miR-4282, hsa-miR-4302, hsa-miR-431-5p, hsa-miR-4314, hsa-miR-4319, hsa-miR-4325, hsa-miR-4327, hsa-miR-4423-3p, hsa-miR-4424, hsa-miR-4434, hsa-miR-4438,
hsa-miR-4439, hsa-miR-4449, hsa-miR-4468, hsa-miR-450b-3p, hsa-miR-450b-5p, hsa-miR-4513, hsa-miR-4516, hsa-miR-4531, hsa-miR-455-3p, hsa-miR-4633-3p, hsa-miR-4639-3p, hsa-miR-4646-5p, hsa-miR-4663, hsa-miR-4705, hsa-miR-4712-3p, hsa-miR-4713-3p, hsa-miR-4713-5p, hsa-miR-4715-3p, hsa-miR-4722-3p, hsa-miR-4726-3p, hsa-miR-4728-5p, hsa-miR-4731-5p, hsa-miR-4732-3p, hsa-miR-4740-3p, hsa-miR-4772-3p,
hsa-miR-493-5p, hsa-miR-496, hsa-miR-498-5p, hsa-miR-5047, hsa-miR-5089-5p, hsa-miR-511-5p, hsa-miR-512-3p, hsa-miR-513a-3p, hsa-miR-513c-3p, hsa-miR-5193, hsa-miR-519d-3p, hsa-miR-520a-3p, hsa-miR-520b-3p, hsa-miR-520c-3p, hsa-miR-520d-3p, hsa-miR-520e-3p, hsa-miR-526b-3p, hsa-miR-526b-5p, hsa-miR-532-3p, hsa-miR-544a, hsa-miR-548az-5p, hsa-miR-548c-3p, hsa-miR-548l, hsa-miR-548t-5p, hsa-miR-548u,
hsa-miR-5582-5p, hsa-miR-5589-5p, hsa-miR-5701, hsa-miR-5703, hsa-miR-5705, hsa-miR-578, hsa-miR-6071, hsa-miR-6134, hsa-miR-615-3p, hsa-miR-619-5p, hsa-miR-620, hsa-miR-638, hsa-miR-646, hsa-miR-6500-5p, hsa-miR-6504-3p, hsa-miR-6506-5p, hsa-miR-6515-3p, hsa-miR-660-3p, hsa-miR-670-5p, hsa-miR-6715b-5p, hsa-miR-6727-3p, hsa-miR-6728-3p, hsa-miR-6747-3p, hsa-miR-6764-5p, hsa-miR-6767-3p,
hsa-miR-6778-3p, hsa-miR-6779-5p, hsa-miR-6780a-3p, hsa-miR-6780a-5p, hsa-miR-6785-5p, hsa-miR-6794-3p, hsa-miR-6799-5p, hsa-miR-6814-5p, hsa-miR-6834-3p, hsa-miR-6840-3p, hsa-miR-6851-5p, hsa-miR-6855-3p, hsa-miR-6857-3p, hsa-miR-6874-5p, hsa-miR-6880-5p, hsa-miR-6881-3p, hsa-miR-6883-5p, hsa-miR-7106-5p, hsa-miR-7111-3p, hsa-miR-7151-3p, hsa-miR-7156-3p, hsa-miR-7160-5p, hsa-miR-7161-5p, hsa-miR-769-3p, hsa-miR-7851-3p,
hsa-miR-8077, hsa-miR-8079, hsa-miR-8087, hsa-miR-877-3p, hsa-miR-92a-3p, hsa-miR-92b-3p, hsa-miR-93-3p, hsa-miR-93-5p, hsa-miR-936
